Organism: Homo sapiens
Source: Rat Genome Database disease ontology annotations
Evidence codes: IAGP association of genotype and phenotype

Genes annotated directly (91):
- ADAMTS18 (ADAM metallopeptidase with thrombospondin type 1 motif 18): IAGP from ClinVar PMID:25741868
- ADGRB1 (adhesion G protein-coupled receptor B1): IAGP from ClinVar PMID:25741868
- ADNP (activity dependent neuroprotector homeobox): IAGP from ClinVar PMID:25741868
- AFG2A (AAA ATPase AFG2A): IAGP from ClinVar PMID:25741868
- AGO1 (argonaute RISC component 1): IAGP from ClinVar PMID:25741868
- ALMS1 (ALMS1 centrosome and basal body associated protein): IAGP from ClinVar PMID:17594715
- ANKRD11 (ankyrin repeat domain 11): IAGP from ClinVar; IAGP from ClinVar PMID:25741868
- ARFGEF1 (ARF guanine nucleotide exchange factor 1): IAGP from ClinVar PMID:25741868
- ARID1A (AT-rich interaction domain 1A): IAGP from ClinVar PMID:25741868
- ARID1B (AT-rich interaction domain 1B): IAGP from ClinVar PMID:25741868
- ARVCF (ARVCF delta catenin family member): IAGP from ClinVar PMID:25741868
- ASXL3 (ASXL transcriptional regulator 3): IAGP from ClinVar PMID:25741868
- ATRX (ATRX chromatin remodeler): IAGP from ClinVar PMID:10995512
- CACNA1A (calcium voltage-gated channel subunit alpha1 A): IAGP from ClinVar PMID:17576681
- CACNA1F (calcium voltage-gated channel subunit alpha1 F): IAGP from ClinVar PMID:10900517
- CC2D2A (coiled-coil and C2 domain containing 2A): IAGP from ClinVar PMID:19574260
- CCND2 (cyclin D2): IAGP from ClinVar PMID:25741868
- CDK13 (cyclin dependent kinase 13): IAGP from ClinVar PMID:25741868
- CHAMP1 (chromosome alignment maintaining phosphoprotein 1): IAGP from ClinVar; IAGP from ClinVar PMID:23020937; IAGP from ClinVar PMID:25741868
- CLCN4 (Cl-/H+ antiporter 4): IAGP from ClinVar PMID:28492532
- CNTN6 (contactin 6): IAGP from ClinVar PMID:21681106
- COL2A1 (collagen type II alpha 1 chain): IAGP from ClinVar PMID:25741868
- COL4A1 (collagen type IV alpha 1 chain): IAGP from ClinVar PMID:29801666
- CTNNB1 (catenin beta 1): IAGP from ClinVar PMID:23033978
- CTNS (cystinosin, lysosomal cystine transporter): IAGP from ClinVar PMID:12204010
- DDC (dopa decarboxylase): IAGP from ClinVar PMID:25001633
- DDX3X (DEAD-box helicase 3 X-linked): IAGP from ClinVar PMID:12535527; IAGP from ClinVar PMID:33504798
- DNMT3A (DNA methyltransferase 3 alpha): IAGP from ClinVar PMID:25741868
- DOCK7 (dedicator of cytokinesis 7): IAGP from ClinVar PMID:17576681
- DPAGT1 (dolichyl-phosphate N-acetylglucosaminephosphotransferase 1): IAGP from ClinVar PMID:22742743
- DYRK1A (dual specificity tyrosine phosphorylation regulated kinase 1A): IAGP from ClinVar PMID:25741868
- EBF3 (EBF transcription factor 3): IAGP from ClinVar; IAGP from ClinVar PMID:25741868
- ECEL1 (endothelin converting enzyme like 1): IAGP from ClinVar PMID:23261301
- EFL1 (elongation factor like GTPase 1): IAGP from ClinVar PMID:25741868
- EHMT1 (euchromatic histone lysine methyltransferase 1): IAGP from ClinVar; IAGP from ClinVar PMID:15805155
- FBN1 (fibrillin 1): IAGP from ClinVar PMID:17657824
- FRA10AC1 (FRA10A associated CGG repeat 1): IAGP from ClinVar PMID:25741868
- GHSR (growth hormone secretagogue receptor): IAGP from ClinVar PMID:14715843
- GJB2 (gap junction protein beta 2): IAGP from ClinVar PMID:10204859; IAGP from ClinVar PMID:10377081
- GNAQ (G protein subunit alpha q): IAGP from ClinVar PMID:23656586
- GRIA3 (glutamate ionotropic receptor AMPA type subunit 3): IAGP from ClinVar PMID:29016847
- GRIN2B (glutamate ionotropic receptor NMDA type subunit 2B): IAGP from ClinVar PMID:25741868
- IDUA (alpha-L-iduronidase): IAGP from ClinVar PMID:25741868
- KAT6B (lysine acetyltransferase 6B): IAGP from ClinVar PMID:22077973
- KCNB1 (potassium voltage-gated channel subfamily B member 1): IAGP from ClinVar PMID:25741868
- KCNQ2 (potassium voltage-gated channel subfamily Q member 2): IAGP from ClinVar PMID:17576681; IAGP from ClinVar PMID:25741868
- KIF11 (kinesin family member 11): IAGP from ClinVar PMID:25741868
- KMT2A (lysine methyltransferase 2A): IAGP from ClinVar PMID:25741868
- LMNA (lamin A/C): IAGP from ClinVar PMID:10908904
- LRP2 (LDL receptor related protein 2): IAGP from ClinVar PMID:25741868
- MAGEL2 (MAGE family member L2): IAGP from ClinVar PMID:27195816
- MECP2 (methyl-CpG binding protein 2): IAGP from ClinVar PMID:25741868
- MRTFB (myocardin related transcription factor B): IAGP from ClinVar PMID:37013900
- NAA10 (N-alpha-acetyltransferase 10, NatA catalytic subunit): IAGP from ClinVar PMID:25741868
- NALCN (sodium leak channel, non-selective): IAGP from ClinVar PMID:25683120
- NEB (nebulin): IAGP from ClinVar PMID:25741868
- NFIX (nuclear factor I X): IAGP from ClinVar PMID:29897170
- NSD2 (nuclear receptor binding SET domain protein 2): IAGP from ClinVar PMID:25741868
- NUDT2 (nudix hydrolase 2): IAGP from ClinVar PMID:25741868
- NUS1 (NUS1 dehydrodolichyl diphosphate synthase subunit): IAGP from ClinVar PMID:25741868
- OTOGL (otogelin like): IAGP from ClinVar PMID:25741868
- PHIP (PHIP subunit of CUL4-Ring ligase complex): IAGP from ClinVar PMID:25741868
- PIK3CA (phosphatidylinositol-4,5-bisphosphate 3-kinase catalytic subunit alpha): IAGP from ClinVar PMID:22209294
- PMP22 (peripheral myelin protein 22): IAGP from ClinVar PMID:10399754
- POC1A (POC1 centriolar protein A): IAGP from ClinVar PMID:25741868
- PPM1D (protein phosphatase, Mg2+/Mn2+ dependent 1D): IAGP from ClinVar PMID:25741868
- PPP2R1A (protein phosphatase 2 scaffold subunit Aalpha): IAGP from ClinVar PMID:25741868
- PUF60 (poly(U) binding splicing factor 60): IAGP from ClinVar PMID:25741868
- PYCR1 (pyrroline-5-carboxylate reductase 1): IAGP from ClinVar PMID:19576563
- RAC3 (Rac family small GTPase 3): IAGP from ClinVar PMID:25741868
- RHOA (ras homolog family member A): IAGP from ClinVar PMID:25741868
- RLIM (ring finger protein, LIM domain interacting): IAGP from ClinVar PMID:25741868
- SATB2 (SATB homeobox 2): IAGP from ClinVar PMID:25741868
- SCN2A (sodium voltage-gated channel alpha subunit 2): IAGP from ClinVar; IAGP from ClinVar PMID:23935176; IAGP from ClinVar PMID:25741868; 2 more
- SCN4A (sodium voltage-gated channel alpha subunit 4): IAGP from ClinVar PMID:25741868
- SETBP1 (SET binding protein 1): IAGP from ClinVar PMID:20436468
- SLC2A10 (solute carrier family 2 member 10): IAGP from ClinVar PMID:17935213; IAGP from ClinVar PMID:18774132
- SLC6A1 (solute carrier family 6 member 1): IAGP from ClinVar PMID:25741868
- SNAPC4 (small nuclear RNA activating complex polypeptide 4): IAGP from ClinVar PMID:36965478
- SOX5 (SRY-box transcription factor 5): IAGP from ClinVar PMID:25741868
- SURF1 (SURF1 cytochrome c oxidase assembly factor): IAGP from ClinVar; IAGP from ClinVar PMID:10443880
- TCF4 (transcription factor 4): IAGP from ClinVar PMID:16199547
- TP63 (tumor protein p63): IAGP from ClinVar PMID:10535733
- TUBB (tubulin beta class I): IAGP from ClinVar PMID:25741868
- TUBB2B (tubulin beta 2B class IIb): IAGP from ClinVar PMID:18414213
- TUSC3 (tumor suppressor candidate 3): IAGP from ClinVar PMID:25741868
- TYR (tyrosinase): IAGP from ClinVar PMID:13680365; IAGP from ClinVar PMID:25577957
- VPS13B (vacuolar protein sorting 13 homolog B): IAGP from ClinVar PMID:25741868
- WDR45 (WD repeat domain 45): IAGP from ClinVar PMID:28492532
- ZC4H2 (zinc finger C4H2-type containing): IAGP from ClinVar PMID:25741868
- ZEB2 (zinc finger E-box binding homeobox 2): IAGP from ClinVar PMID:18414213

Genes annotated directly: IAGP from ClinVar (22):
- AFG2B (AAA ATPase AFG2B)
- KAT6A (lysine acetyltransferase 6A)
- TRAF7 (TNF receptor associated factor 7)
- STXBP1 (syntaxin binding protein 1)
- USP9X (ubiquitin specific peptidase 9 X-linked)
- CAMTA1 (calmodulin binding transcription activator 1)
- CAMK2B (calcium/calmodulin dependent protein kinase II beta)
- IGF1R (insulin like growth factor 1 receptor)
- PPP2R5D (protein phosphatase 2 regulatory subunit B'delta)
- NOTCH1 (notch receptor 1)
- KANSL1 (KAT8 regulatory NSL complex subunit 1)
- LAS1L (LAS1 like ribosome biogenesis factor)
- RORB (RAR related orphan receptor B)
- ACTB (actin beta)
- EP300 (EP300 lysine acetyltransferase)
- CTCF (CCCTC-binding factor)
- IQSEC2 (IQ motif and Sec7 domain ArfGEF 2)
- BASP1 (brain abundant membrane attached signal protein 1)
- LAMP2 (lysosome associated membrane protein 2)
- CSNK2A1 (casein kinase 2 alpha 1)
- DHX30 (DExH-box helicase 30)
- SCLT1 (sodium channel and clathrin linker 1)

Disease: astigmatism
A refractive error characterized by the optics of the eye to focus a point object into a sharp focused image on the retina, has symptom blurred vision.
Identifier: DOID:11782
Parent terms: is a refractive error
